increased heart right ventricle muscle contractility
Mus musculus, Mouse Genome Informatics, Mammalian Phenotype annotations of single-gene genotypes

greater than the normal ability of the heart right ventricle muscle to shorten or to develop increased tension, often measured by ventricular ejection fraction volume

Identifier: MP:0031636
Synonyms: enhanced right ventricle muscle contractility; increased right ventricle muscle contractility; increased right ventricular muscle contractility
Parent terms: is a increased heart ventricle muscle contractility

Genes whose perturbation gives this phenotype (1):
- Cav1 (caveolin 1, caveolae protein): Cav1<tm1Krc>/Cav1<tm1Krc> PMID:12177436
